Organism: Bos taurus
Source: Gene Ontology annotations
Aspect: biological process
Evidence codes: IEA electronic annotation

Genes annotated directly (2):
- STRA6 (signaling receptor and transporter of retinol STRA6): involved in, IEA
- TWIST1 (twist family bHLH transcription factor 1): involved in, IEA

Further genes annotated to more specific terms (3):
- PROX1 (prospero homeobox 1)
- PHACTR4 (phosphatase and actin regulator 4)
- TFAP2A (transcription factor AP-2 alpha)

GO term: embryonic camera-type eye formation
The developmental process pertaining to the initial formation of a camera-type eye from unspecified neurectoderm. This process begins with the differentiation of cells that form the optic field and ends when the optic cup has attained its shape.
Identifier: GO:0060900
Parent terms: is a anatomical structure formation involved in morphogenesis; part of embryonic camera-type eye morphogenesis
Child terms with annotated genes: optic cup morphogenesis involved in camera-type eye development (2); lens placode formation involved in camera-type eye formation (1)
